EFCAB3 (Homo sapiens): relations recorded in MSigDB transcription factor motif sets

EFCAB3 has its expression controlled by FOXO3; FOXO4; NF1.